Set: medium-chain fatty acid catabolic process (GO:0051793)
Species: Caenorhabditis elegans
Database: WormEnrichr library Coexpression Predicted GO Biological Process 2018
Set type: genes predicted for the term from their co-expression with genes already linked to it

Genes (199):
aagr-1, aat-4, aat-6, abt-4, AC3.5, acaa-2, acl-7, acox-1.1, acox-1.4, acox-1.6, acox-3, acs-1, act-5, adt-2, aldo-1, alp-1, aman-3, amt-4, ant-1.3, ant-1.4, apy-1, asb-2, asg-2, asp-1, asp-2,
asp-5, B0303.11, B0395.3, bas-1, bcat-1, bckd-1B, bre-1, C01B10.3, C14H10.3, C18B2.5, C26B9.5, C27A7.5, C27D8.1, C31H5.6, C37C3.2, C38H2.2, C45E5.1, catp-7, cept-1, cnnm-2, cogc-4, copa-1, copb-1, copg-1, cpna-1,
cpr-5, cpt-2, cpt-4, cpt-5, cpz-2, csq-1, ctl-1, ctl-2, ctsa-1.1, ctsa-3.1, cyp-33C9, daf-22, dhcr-24, dhs-28, dif-1, dnj-7, dpy-18, dpyd-1, ech-1.2, ech-4, ech-5, ech-7, eef-1A.2, eelo-2, elo-1,
elo-2, elo-3, etfa-1, F09E5.3, F32H5.1, F35C8.5, F56F10.1, fat-5, fat-6, fshr-1, gas-1, gba-1, gcp-2.1, gcy-12, glna-1, glo-4, gly-4, gly-5, gob-1, got-1.2, gpd-2, gpd-3, gpdh-2, gsp-3, gstk-1,
gta-1, haao-1, hacl-1, haf-4, haf-9, hpd-1, hyl-2, ile-2, inx-16, K02F3.2, K05B2.4, K07E3.4, K12H4.7, kat-1, kcc-1, klf-1, kynu-1, ldp-1, let-754, lipl-5, lon-1, lonp-2, ltah-1.2, mans-2, maoc-1,
mdh-1, men-1, mlc-1, mrp-3, mxl-3, nas-37, nduf-9, nep-2, nhr-80, nhx-8, nspg-6, nuo-1, nuo-5, oatr-1, pbo-4, pcp-1, pcp-2, pcp-3, pcp-4, pgp-3, phy-2, pmt-2, pod-2, prdh-1, prx-11,
prx-13, R07E3.1, R08F11.1, R102.4, R11F4.1, rack-1, rpl-3, sdha-1, sec-23, sgk-1, slc-17.5, slc-17.6, slc-36.2, smp-2, spl-1, spl-3, sptl-1, srdh-1, strt-10, T04B8.5, T05F1.8, T16G12.1, tag-123, tag-191, tdo-2,
tmem-135, tnt-2, tpi-1, ttbk-8.1, ttbk-8.2, unc-27, vab-19, vglu-2, vha-16, vha-20, vha-6, W02B12.12, W03D8.8, Y32F6A.4, Y32F6B.1, Y38F2AR.12, Y41D4A.4, Y47G6A.5, Y7A5A.1, Y87G2A.2, Y92H12A.2, zip-3, zipt-2.1, ZK550.6
